GO term: ubiquitin-like protein conjugating enzyme binding
Species: Mus musculus
Database: Gene Ontology annotations
Description: Binding to a ubiquitin-like protein conjugating enzyme such as ubiquitin conjugating enzyme.
Identifier: GO:0044390
Synonyms: E2 protein ligase binding; small protein conjugating enzyme binding
Parent terms: is a enzyme binding
Child terms with annotated genes: ubiquitin conjugating enzyme binding (30)
Aspect: molecular function
Evidence codes: IEA electronic annotation; ISO sequence orthology

Genes annotated directly (1):
- Tcerg1 (transcription elongation regulator 1 (CA150)): enables, ISO

Genes annotated directly: enables, IEA; ISO (5):
Rps3, Ube3d, Park7, Uba2, Rnf185

Further genes annotated to more specific terms (29):
Ankib1, Arih1, Arih2, Aup1, Foxl2, Grik2, Marchf6, Marchf7, Ppara, Prkn, Rasd2, Rnf125, Rnf14, Rnf144a, Rnf144b, Rnf180, Rnf19a, Rnf19b, Rnf217, Rnf4, Rnf40, Siah1a, Siah1b, Siah2, Tollip,
Traf6, Trim72, Ube2v1, Zmym2
